chromatin-protein adaptor activity
Bos taurus, Gene Ontology annotations

An adaptor activity that brings together a protein and a region of the chromatin, such as a nucleosome, to establish or maintain the chromatin localization of the protein, or the complex to which it belongs.

Identifier: GO:0140463
Synonyms: chromatin adaptor; chromatin adaptor activity; chromatin receptor; chromatin-protein adaptor; protein-chromatin adaptor activity
Parent terms: is a protein-macromolecule adaptor activity
Child terms with annotated genes: histone reader activity (64)
Aspect: molecular function
Evidence codes: IBA biological aspect of ancestor; IEA electronic annotation; ISS sequence or structural similarity

Genes annotated directly (2):
- RHNO1 (RAD9-HUS1-RAD1 interacting nuclear orphan 1): enables, ISS
- UVSSA (UV stimulated scaffold protein A): enables, ISS

Genes annotated directly: enables, IEA (11):
- ERCC6 (ERCC excision repair 6, chromatin remodeling factor)
- GLYR1 (glyoxylate reductase 1 homolog)
- HELLS (helicase, lymphoid specific)
- LBR (lamin B receptor)
- MDC1 (mediator of DNA damage checkpoint 1)
- NBN (nibrin)
- PHF13 (PHD finger protein 13)
- RAD17 (RAD17 checkpoint clamp loader component)
- TNRC18 (trinucleotide repeat containing 18)
- TRIM28 (tripartite motif containing 28)
- ZNF618 (zinc finger protein 618)

Genes annotated directly: enables, IBA (6):
- DNTTIP1 (deoxynucleotidyltransferase terminal interacting protein 1)
- G3N223
- HTATSF1 (HIV-1 Tat specific factor 1)
- LOC112445002 (HIV Tat-specific factor 1)
- MBD2 (methyl-CpG binding domain protein 2)
- TOPBP1 (DNA topoisomerase II binding protein 1)

Further genes annotated to more specific terms (61):
BRD2, BRD3, BRD7, BRD9, BRDT, BRPF1, BRPF3, CBX2, CBX4, CHD1L, CHD5, CHD8, CXXC1, DNAJC2, DNMT1, DPPA3, H1-2, HDGFL2, HLTF, ING1, ING2, ING3, ING4, JADE1, KDM4A,
KMT2E, L3MBTL2, LRWD1, MBTD1, MLLT10, MLLT3, MLLT6, MSL3, NCAPG2, PHF1, PHF19, PHIP, PIH1D1, PWP1, PWWP2A, RAG2, RNF169, SPIN1, SPIN2, STK38, SUV39H1, SUV39H2, TAF3, TAF7, TDRD3,
TONSL, TP53BP1, TRIM24, UHRF1, UIMC1, WDR5, YEATS4, ZCWPW1, ZCWPW2, ZMYND11, ZMYND8
